positive regulation of JUN kinase activity (GO:0043507)
Rattus norvegicus, miEAA, GO Annotations indirect mature

microRNAs (14):
rno-miR-141-3p, rno-miR-146a-5p, rno-miR-192-5p, rno-miR-200a-3p, rno-miR-200b-3p, rno-miR-200c-3p, rno-miR-203a-3p, rno-miR-21-5p, rno-miR-215, rno-miR-351-3p, rno-miR-429, rno-miR-542-3p, rno-miR-93-5p, rno-miR-9a-5p
